Organism: Danio rerio
Source: Gene Ontology annotations
Aspect: molecular function
Evidence codes: IEA electronic annotation

Genes annotated directly (1):
- tbxas1: enables, IEA

GO term: thromboxane-A synthase activity
Catalysis of the reaction: prostaglandin H(2) = thromboxane A(2).
Identifier: GO:0004796
Parent terms: is a intramolecular oxidoreductase activity
